Disease: poor metabolism of thiopurines 1
Species: Xenopus tropicalis
Database: Alliance of Genome Resources disease annotations
Description: A poor metabolism of thiopurines that has material basis in homozygous or compound heterozygous mutation in the TPMT gene on chromosome 6p22.
Identifier: DOID:0061004
Synonyms: THPM1; TPMT-RELATED CONDITION
Parent terms: is a poor metabolism of thiopurines
Evidence codes: IEA electronic annotation

Associated genes (1):
- tpmt (thiopurine S-methyltransferase): implicated via orthology, IEA based on TPMT (Hsa)
